Organism: Homo sapiens
Source: miEAA, miRPathDB GO Biological process mature

microRNAs (1):
- hsa-miR-34a-5p

microRNA set: B cell negative selection
